Organism: Mus musculus
Source: miEAA, miRPathDB GO Molecular function mature

microRNAs (1):
- mmu-miR-2861

microRNA set: protein deacetylase activity
